HOXD10 (homeobox D10)
Homo sapiens, TransmiR v3, literature

Activated microRNAs (1):
- hsa-mir-7: PMID 18922890

Repressed microRNAs (1):
- hsa-mir-146a: feedback loop; PMID 25010866
